Gene list: MP_ABNORMAL_CARDIAC_OUTPUT
Species: Mus musculus
Database: MSigDB 2026.2.Mm, Mammalian Phenotype Ontology
Description: anomaly in the blood volume pumped by each ventricle per minute (stroke volume x heart rate)
Exact source: MP:0001627

Members (59):
Aars1, Abcc9, Adamtsl2, Aldh2, Alpk3, Ap4e1, Apoe, Arsb, Asxl3, Cela2a, Ces1a, Col11a2, Ddah1, Dmd, Ecsit, Ednrb, Eln, Gipc1, Gjc1, Golt1b, Hadha, Hcn1, Hycc1, Idua, Kcnj8,
Klf3, Klk1, Kras, Lepr, Lrig3, Man2a1, Mapk1, Mdc1, Mlycd, Mrgprd, Myh6, Nppa, Nr1d1, Nrg1, Pdcd1, Pdlim3, Platr4, Ppargc1a, Ppp1r13l, Prkg1, Psd3, Raf1, Rxra, Sdc2, Synm,
Tmod1, Tnf, Tph1, Trp53bp1, Vars2, Wdr27, Wwtr1, Zdhhc16, Zfp300
